interleukin-10 receptor activity
Macaca mulatta, Gene Ontology annotations

Combining with interleukin-10 and transmitting the signal from one side of the membrane to the other to initiate a change in cell activity.

Identifier: GO:0004920
Synonyms: IL-10 receptor activity; IL-10R
Parent terms: is a cytokine receptor activity
Aspect: molecular function
Evidence codes: IBA biological aspect of ancestor; IEA electronic annotation

Genes annotated directly (1):
- IL10RA (interleukin 10 receptor subunit alpha): enables, IBA; IEA
